Organism: Homo sapiens
Source: Harmonizome dataset CTD Gene-Chemical Interactions
Set type: chemical
Association: gene-chemical associations by manual literature curation
Measurement: association by literature curation

Genes (8):
ACE, ADIPOQ, FGF2, NPPA, REN, SLC15A1, SLC15A2, TGFB1

Gene list: Cilazapril
Link: http://ctdbase.org/detail.go?type=chem&acc=D017315
